peptide binding
Homo sapiens, miEAA, miRPathDB GO Molecular function mature

microRNAs (7):
hsa-miR-126-3p, hsa-miR-148a-3p, hsa-miR-152-3p, hsa-miR-3191-5p, hsa-miR-4723-5p, hsa-miR-6817-3p, hsa-miR-6870-5p
